# pyrilamine

Organism: Homo sapiens
Source: DSigDB
Evidence: PubChem bioassay activity

Targets (3):
- CYP2D6 (cytochrome P450 family 2 subfamily D member 6 (gene/pseudogene)): Potency 0.1 uM; Potency 0.1259 uM; Potency 0.5012 uM
- KCNH2 (potassium voltage-gated channel subfamily H member 2): Potency 12.5893 uM
- AR (androgen receptor): AR Potency (uM) 70.8978 uM
